# maturation of SSU-rRNA

Organism: Danio rerio
Source: ZFIN single-gene phenotypes, by affected structure or process
Aspect: biological process

Any process involved in the maturation of a precursor Small SubUnit (SSU) ribosomal RNA (rRNA) molecule into a mature SSU-rRNA molecule.

Genes whose perturbation gives this phenotype (1):
- dkc1 (dyskerin pseudouridine synthase 1): (process quality) dkc1<elu1/elu1> (TU) ZDB-PUB-200620-13

Further genes annotated to more specific terms (1):
- utp25 (UTP25 small subunit processor component)

Identifier: GO:0030490
Synonyms: SSU-rRNA maturation
Parent terms: is a rRNA processing; part of ribosomal small subunit biogenesis
Child terms with annotated genes: maturation of SSU-rRNA from tricistronic rRNA transcript (SSU-rRNA, 5.8S rRNA, LSU-rRNA) (1)
